clathrin-coated vesicle membrane
Mus musculus, Gene Ontology annotations

The lipid bilayer surrounding a clathrin-coated vesicle.

Identifier: GO:0030665
Parent terms: is a coated vesicle membrane; part of clathrin-coated vesicle
Child terms with annotated genes: trans-Golgi network transport vesicle membrane (21); clathrin vesicle coat (35); clathrin-coated endocytic vesicle membrane (15); clathrin-sculpted glutamate transport vesicle membrane (7); clathrin-sculpted gamma-aminobutyric acid transport vesicle membrane (2)
Aspect: cellular component
Evidence codes: IDA direct assay; IEA electronic annotation; ISO sequence orthology

Genes annotated directly (4):
- Vamp3 (vesicle-associated membrane protein 3): located in, ISO
- Cemip (cell migration inducing protein, hyaluronan binding): located in, IDA PMID:24251095
- Dab2 (disabled 2, mitogen-responsive phosphoprotein): located in, IEA; ISO
- Dennd1a (DENN domain containing 1A): located in, IDA PMID:17182770; IDA PMID:20159556; IEA

Genes annotated directly: located in, IEA (32):
- Adcy8 (adenylate cyclase 8)
- Ap1b1 (adaptor protein complex AP-1, beta 1 subunit)
- Ap1g1 (adaptor protein complex AP-1, gamma 1 subunit)
- Ap1m1 (adaptor-related protein complex AP-1, mu subunit 1)
- Ap1m2 (adaptor protein complex AP-1, mu 2 subunit)
- Ap3b1 (adaptor-related protein complex 3, beta 1 subunit)
- Ap3b2 (adaptor-related protein complex 3, beta 2 subunit)
- Arc (activity regulated cytoskeletal-associated protein)
- Atp6ap1 (ATPase, H+ transporting, lysosomal accessory protein 1)
- Atp6ap1l (ATPase, H+ transporting, lysosomal accessory protein 1-like)
- Atp6ap2 (ATPase, H+ transporting, lysosomal accessory protein 2)
- Atp6v0a1 (ATPase, H+ transporting, lysosomal V0 subunit A1)
- Atp6v0b (ATPase, H+ transporting, lysosomal V0 subunit B)
- Atp6v0c (ATPase, H+ transporting, lysosomal V0 subunit C)
- Atp6v0d1 (ATPase, H+ transporting, lysosomal V0 subunit D1)
- Atp6v0e2 (ATPase, H+ transporting, lysosomal V0 subunit E2)
- Atp6v1a (ATPase, H+ transporting, lysosomal V1 subunit A)
- Atp6v1b2 (ATPase, H+ transporting, lysosomal V1 subunit B2)
- Atp6v1c1 (ATPase, H+ transporting, lysosomal V1 subunit C1)
- Atp6v1d (ATPase, H+ transporting, lysosomal V1 subunit D)
- Atp6v1e1 (ATPase, H+ transporting, lysosomal V1 subunit E1)
- Atp6v1f (ATPase, H+ transporting, lysosomal V1 subunit F)
- Atp6v1g2 (ATPase, H+ transporting, lysosomal V1 subunit G2)
- Atp6v1h (ATPase, H+ transporting, lysosomal V1 subunit H)
- Dbnl (drebrin-like)
- Hip1 (huntingtin interacting protein 1)
- Hip1r (huntingtin interacting protein 1 related)
- Necap1 (NECAP endocytosis associated 1)
- Necap2 (NECAP endocytosis associated 2)
- Reep6 (receptor accessory protein 6)
- Rnasek (ribonuclease, RNase K)
- Syt11 (synaptotagmin XI)

Further genes annotated to more specific terms (43):
- Aftph (aftiphilin)
- Ap1g2 (adaptor protein complex AP-1, gamma 2 subunit)
- Ap1s1 (adaptor protein complex AP-1, sigma 1)
- Ap1s2 (adaptor-related protein complex 1, sigma 2 subunit)
- Ap1s3 (adaptor-related protein complex AP-1, sigma 3)
- Ap2a1 (adaptor-related protein complex 2, alpha 1 subunit)
- Ap2a2 (adaptor-related protein complex 2, alpha 2 subunit)
- Ap2b1 (adaptor-related protein complex 2, beta 1 subunit)
- Ap2m1 (adaptor-related protein complex 2, mu 1 subunit)
- Ap2s1 (adaptor-related protein complex 2, sigma 1 subunit)
- Ap4b1 (adaptor-related protein complex AP-4, beta 1)
- Btbd8 (BTB domain containing 8)
- Clba1 (clathrin binding box of aftiphilin containing 1)
- Clint1 (clathrin interactor 1)
- Clta (clathrin light chain A)
- Cltb (clathrin light chain B)
- Cltc (clathrin heavy chain)
- Dnajc5 (DnaJ heat shock protein family (Hsp40) member C5)
- Enthd1 (ENTH domain containing 1)
- Epn1 (epsin 1)
- Epn2 (epsin 2)
- Epn3 (epsin 3)
- Eps15 (EGFR pathway substrate 15)
- Furin (furin, paired basic amino acid cleaving enzyme)
- Gad1 (glutamate decarboxylase 1)
- Gad2 (glutamic acid decarboxylase 2)
- Nrgn (neurogranin)
- Oca2 (oculocutaneous albinism II)
- Otof (otoferlin)
- Rab3a (RAB3A, member RAS oncogene family)
- Rassf9 (Ras association (RalGDS/AF-6) domain family (N-terminal) member 9)
- Sgip1 (SH3-domain GRB2-like (endophilin) interacting protein 1)
- Slc17a8 (solute carrier family 17 (sodium-dependent inorganic phosphate cotransporter), member 8)
- Slc18a3 (solute carrier family 18 (vesicular monoamine), member 3)
- Snap91 (synaptosomal-associated protein 91)
- Ston1 (stonin 1)
- Ston2 (stonin 2)
- Syn1 (synapsin I)
- Synrg (synergin, gamma)
- Syp (synaptophysin)
- Tbc1d5 (TBC1 domain family, member 5)
- Tyrp1 (tyrosinase-related protein 1)
- Vamp2 (vesicle-associated membrane protein 2)
